Organism: Homo sapiens
Source: DrugCentral

Targets (5):
- ABCB1 (ATP binding cassette subfamily B member 1): transporter
- ADRA1A (adrenoceptor alpha 1A): antagonist; mechanism of action; pKi 10.44; gpcr
- ADRA1B (adrenoceptor alpha 1B): antagonist; pKi 7.7; gpcr
- ADRA1D (adrenoceptor alpha 1D): antagonist; pKi 8.7; gpcr
- KCNH2 (potassium voltage-gated channel subfamily H member 2): pIC50 5.09; ion channel

Compound: silodosin
